Organism: Drosophila melanogaster
Source: Alliance of Genome Resources disease annotations
Evidence codes: IEA electronic annotation

Associated genes (11):
- PolE1 (DNA polymerase epsilon subunit 1): implicated via orthology, IEA based on POLE (Hsa)
- Msh6 (Msh6): implicated via orthology, IEA based on MSH6 (Hsa), MSH6 (Sce)
- RNaseX25 (Ribonuclease X25): implicated via orthology, IEA based on RNASET2 (Hsa)
- p53 (p53): implicated via orthology, IEA based on TP53 (Hsa)
- TAF1B (TATA box-binding protein-associated factor RNA polymerase I subunit B): implicated via orthology, IEA based on TAF1B (Hsa)
- CG4462 (uncharacterized protein): implicated via orthology, IEA based on SLC22A9 (Hsa)
- ast (asteroid): implicated via orthology, IEA based on ASTE1 (Hsa)
- Mlh1 (Mlh1): implicated via orthology, IEA based on MLH1 (Hsa)
- Dp (DP transcription factor): implicated via orthology, IEA based on TFDP1 (Hsa)
- Pms2 (Pms2): implicated via orthology, IEA based on PMS2 (Hsa)
- spel1 (spellchecker1): implicated via orthology, IEA based on MSH2 (Hsa)

Disease: mismatch repair cancer syndrome
A syndrome characterized by predisposition for development of a broad spectrum of malignancies during childhood, including mainly brain, hematological and gastrointestinal cancers that has material basis in homozygous or compound heterozygous mutation in the mismatch repair genes MLH1, MSH2, MSH6, or PMS2 on chromosomes 3p22.2, 2p21-p16, 2p16.3, and 7p22.1, respectively.
Identifier: DOID:0112182
Synonyms: childhood cancer syndrome; CMMRDS; CMMR-D syndrome; CNS tumors with Familial polyposis of the colon; CONSTITUTIONAL MISMATCH REPAIR DEFICIENCY SYNDROME; mismatch repair cancer syndromes
Parent terms: is a autosomal recessive disease; is a Hereditary Neoplastic Syndromes; is a Brain Neoplasms; is a Colorectal Neoplasms
